# aromatic L-amino acid decarboxylase deficiency

Organism: Homo sapiens
Source: GenCC gene-disease validity submissions

Genes (1):
- DDC (dopa decarboxylase): definitive (autosomal recessive, Ambry Genetics); definitive (autosomal recessive, ClinGen) PMID:12718431 PMID:15079002; strong (autosomal recessive, Labcorp Genetics (formerly Invitae)) PMID:15079002 PMID:20505134; supportive (autosomal recessive, Orphanet) PMID:21541720 PMID:24865461; 2 more

Identifier: MONDO:0012084
